Gene list: macroautophagy (GO:0016236)
Species: Caenorhabditis elegans
Database: WormEnrichr library GO Biological Process 2018
Set type: genes annotated to a Gene Ontology biological process

Genes (14):
- atg-13 (Autophagy-related protein 13 homolog)
- atg-3 (Ubiquitin-like-conjugating enzyme ATG3)
- C36E6.2 (Nbr1 FW domain-containing protein)
- C56C10.11
- cdc-48.1 (Transitional endoplasmic reticulum ATPase homolog 1)
- cdc-48.2 (Transitional endoplasmic reticulum ATPase homolog 2)
- epg-2 (Ectopic P granules protein 2)
- epg-3 (Ectopic P granules protein 3;Transmembrane protein 49)
- epg-4 (Ectopic P granules protein 4)
- epg-5 (Ectopic P granules protein 5)
- epg-8 (MRG domain-containing protein)
- sec-23 (Protein transport protein SEC23)
- vps-15 (non-specific serine/threonine protein kinase)
- ZK632.12 (uncharacterized protein)
